Gene set: atp-dependent chromatin remodeling
Species: Homo sapiens
Database: Harmonizome dataset GO Biological Process Annotations 2015
Description: Dynamic structural changes to eukaryotic chromatin that require energy from the hydrolysis of ATP, ranging from local changes necessary for transcriptional regulation to global changes necessary for chromosome segregation, mediated by ATP-dependent chromatin-remodelling factors. (Gene Ontology, GO_0043044)
Link: http://amigo.geneontology.org/amigo/term/GO:0043044
Set type: biological process

Genes (57):
NASP, H2BC1, ACTL6A, MBD2, CENPT, CENPU, CENPA, CENPM, CENPW, SMARCB1, CENPO, HDAC1, CHD8, SMARCC1, CENPI, ZNHIT1, CENPH, SMARCAD1, MTA2, SMARCC2, CECR2, KNL1, SMARCA5, MBD3, RBBP4,
NPM1, CENPN, MIS18BP1, MIS18A, TNP1, SMARCA4, CENPL, PSME4, CHD4, SMARCA1, CHD5, SMARCE1, CENPC, CENPP, CENPQ, GATAD2B, RBBP7, ANP32E, OIP5, ITGB3BP, SYCP3, RNF8, RSF1, HNRNPC, RUVBL1,
ARID1A, STRA13, CENPK, HDAC2, SMARCD2, ACTB, HJURP
